GO term: cytoskeletal protein binding
Species: Candida parapsilosis CDC317
Database: Gene Ontology annotations
Description: Binding to a protein component of a cytoskeleton (actin, microtubule, or intermediate filament cytoskeleton).
Identifier: GO:0008092
Parent terms: is a protein binding
Child terms with annotated genes: actin binding (21); tubulin binding (9); myosin binding (2)
Aspect: molecular function
Evidence codes: IEA electronic annotation

Genes annotated directly (1):
- SLA1 (cytoskeletal protein-binding protein): enables, IEA

Further genes annotated to more specific terms (32):
ABP1, ARC15, ARC18, ARC19, ARC35, ARC40, ARP2, ARP3, BNI1, BNR1, COF1, CPAR2_103020, CPAR2_104330, CPAR2_106730, CPAR2_201100, CPAR2_204000, CPAR2_206070, CPAR2_209050, CPAR2_300160, CPAR2_400520, CPAR2_602860, CPAR2_802120, CPAR2_803220, KIP1, KIP2,
KIP3, MYO5, PAN1, PFY1, SLA2, TPM2, WAL1
